Phenotype: plugged excretory pore
Species: Caenorhabditis elegans
Database: WormBase phenotype annotations
Description: Males receive copulatory plugs from other males, deposited on their excretory pores. This phenotype is polymorphic among C. elegans strains and also in C. briggsae.
Identifier: WBPhenotype:0002275
Parent terms: is a mating plug production variant

Genes whose perturbation gives this phenotype (1):
- plep-1 (UNC93-like protein MFSD11): (RNAi) WBPaper00048657
